Organism: Rattus norvegicus
Source: Rat Genome Database disease ontology annotations
Evidence codes: IEP expression pattern; ISO sequence orthology

Genes annotated directly (3):
- Fgf2 (fibroblast growth factor 2): ISO PMID:9268592
- Neo1 (neogenin 1): IEP PMID:21887516
- Rgma (repulsive guidance molecule BMP co-receptor a): IEP PMID:21887516

Disease: Penetrating Eye Injuries
Deeply perforating or puncturing type intraocular injuries.
Identifier: DOID:9002560
Synonyms: Penetrating Eye Injury
Parent terms: is a Penetrating Wounds; is a Eye Injuries
